GO term: formation of primary germ layer
Species: Canis lupus familiaris
Database: Gene Ontology annotations
Description: The formation of the ectoderm, mesoderm and endoderm during gastrulation.
Identifier: GO:0001704
Parent terms: is a anatomical structure formation involved in morphogenesis; part of gastrulation
Child terms with annotated genes: endoderm formation (32); mesoderm formation (15); cell fate commitment involved in formation of primary germ layer (7)
Aspect: biological process
Evidence codes: IEA electronic annotation

Genes annotated directly (2):
- ATOH8 (atonal bHLH transcription factor 8): involved in, IEA
- NODAL (nodal growth differentiation factor): involved in, IEA

Further genes annotated to more specific terms (46):
- MMP14 (matrix metallopeptidase 14)
- ITGA3 (integrin subunit alpha 3)
- TBXT (T-box transcription factor T)
- RTF1 (RTF1 homolog, Paf1/RNA polymerase II complex component)
- EOMES (eomesodermin)
- MMP8 (matrix metallopeptidase 8)
- ITGAV (integrin subunit alpha V)
- MMP9 (matrix metallopeptidase 9)
- TAF10 (TATA-box binding protein associated factor 10)
- DUSP5 (dual specificity phosphatase 5)
- SOX17 (SRY-box transcription factor 17)
- ITGA8 (integrin subunit alpha 8)
- SIX2 (SIX homeobox 2)
- DUSP4 (dual specificity phosphatase 4)
- INHBA (inhibin subunit beta A)
- DUSP2 (dual specificity phosphatase 2)
- MESP1 (mesoderm posterior bHLH transcription factor 1)
- SETD2 (SET domain containing 2, histone lysine methyltransferase)
- MSGN1 (mesogenin 1)
- PAF1 (PAF1 homolog, Paf1/RNA polymerase II complex component)
- COL6A1 (collagen type VI alpha 1 chain)
- COL8A1 (collagen type VIII alpha 1 chain)
- ITGB5 (integrin subunit beta 5)
- VTN (vitronectin)
- SOX7 (SRY-box transcription factor 7)
- KDM6B (lysine demethylase 6B)
- ITGA2 (integrin subunit alpha 2)
- CRB2 (crumbs cell polarity complex component 2)
- MIXL1 (Mix paired-like homeobox)
- SNAI1 (snail family transcriptional repressor 1)
- LAMB3 (laminin subunit beta 3)
- FN1 (fibronectin 1)
- MESP2 (mesoderm posterior bHLH transcription factor 2)
- TBX19 (T-box transcription factor 19)
- ITGA5 (integrin subunit alpha 5)
- MMP2 (matrix metallopeptidase 2)
- LEO1 (LEO1 homolog, Paf1/RNA polymerase II complex component)
- LAMA3 (laminin subunit alpha 3)
- ITGA4 (integrin subunit alpha 4)
- MMP15 (matrix metallopeptidase 15)
- BMP4 (bone morphogenetic protein 4)
- DUSP1 (dual specificity phosphatase 1)
- CTR9 (CTR9 homolog, Paf1/RNA polymerase II complex component)
- ITGA7 (integrin subunit alpha 7)
- COL12A1 (collagen type XII alpha 1 chain)
- COL4A2 (collagen type IV alpha 2 chain)
